GO term: glycerol-3-phosphate shuttle
Species: Xenopus tropicalis
Database: Gene Ontology annotations
Description: The process of transferring reducing equivalents from NADH in the cytosol into the mitochondria via glycerol-3-phosphate. Cytosolic glycerol-3-phosphate dehydrogenase uses NADH to convert dihydroxyacetone phosphate (DHAP) to glycerol-3-phosphate (G3P) in the cytosol; G3P then diffuses into the mitochondria where mitochondrial glycerol-3-phosphate dehydrogenase uses FAD to convert G3P back to DHAP; the electrons on the reduced FADH2 are then available for use in the electron transport chain, and DHAP returns to the cytosol to complete the cycle.
Identifier: GO:0006127
Synonyms: glycerol phosphate shuttle; glycerophosphate shuttle
Parent terms: is a NAD+ metabolic process
Aspect: biological process
Evidence codes: IBA biological aspect of ancestor

Genes annotated directly (1):
- gpd2 (glycerol-3-phosphate dehydrogenase 2): involved in, IBA
